Curated Gene Ontology annotations of one organism
Evidence codes: ISS sequence or structural similarity

plasma membrane (cellular component, GO:0005886)
- MC1R (Melanocyte-stimulating hormone receptor): located in, ISS

Organism: Presbytis comata
